Organism: Caenorhabditis elegans
Source: Alliance of Genome Resources disease annotations
Evidence codes: IEA electronic annotation

Associated genes (2):
- erd-2.1 (ER lumen protein-retaining receptor erd-2.1): implicated via orthology, IEA based on KDELR2 (Hsa)
- erd-2.2 (ER lumen protein-retaining receptor erd-2.2): implicated via orthology, IEA based on KDELR2 (Hsa)

Disease: osteogenesis imperfecta type 21
An osteogenesis imperfecta characterized by multiple fractures that often occur after minor trauma, disproportionate short stature, and scoliosis that has material basis in homozygous or compound heterozygous mutation in KDELR2 on chromosome 7p22.1.
Identifier: DOID:0112201
Synonyms: OI21; osteogenesis imperfecta type XXI
Parent terms: is a autosomal recessive disease; is a osteogenesis imperfecta
